# nuclear progesterone receptor binding

Organism: Macaca mulatta
Source: Gene Ontology annotations
Aspect: molecular function
Evidence codes: IEA electronic annotation

Binding to a nuclear progesterone receptor.

Genes annotated directly (1):
- PRMT2 (protein arginine methyltransferase 2): enables, IEA

Identifier: GO:0033142
Parent terms: is a nuclear receptor binding
